# Congenital central hypoventilation syndrome

Organism: Homo sapiens
Source: Orphanet rare diseases and associated genes

Congenital central hypoventilation syndrome (CCHS) is a rare disease due to a severely impaired central autonomic control of breathing and dysfunction of the autonomous nervous system.

Associated genes (6):
- BDNF (brain derived neurotrophic factor): candidate gene tested, (not yet assessed) PMID:11840487
- EDN3 (endothelin 3): candidate gene tested, (not yet assessed) PMID:8696331 PMID:20301600
- GDNF (glial cell derived neurotrophic factor): candidate gene tested, (not yet assessed)
- LBX1 (ladybird homeobox 1): disease-causing germline mutation(s), PMID:30487221
- MYO1H (myosin IH): disease-causing germline mutation(s), PMID:28779001
- PHOX2B (paired like homeobox 2B): disease-causing germline mutation(s), PMID:20301600

Identifier: ORPHA:661
Parent terms: is a Rare genetic autonomic nervous system disorder; is a Rare genetic respiratory disease; is a Rare autonomic nervous system disorder; is a Rare pulmonary disease
